# HP_ABSENT_SPERM_FLAGELLA

Organism: Homo sapiens
Source: MSigDB 2026.2.Hs, Human Phenotype Ontology

Absent sperm flagella. Sperm cells lacking flagella. [PMID:30867909]

Members (36):
- DZIP1 (DAZ interacting zinc finger protein 1)
- AK7 (adenylate kinase 7)
- BRWD1 (bromodomain and WD repeat domain containing 1)
- CCDC34 (coiled-coil domain containing 34)
- CFAP65 (cilia and flagella associated protein 65)
- FSIP2 (fibrous sheath interacting protein 2)
- CFAP57 (cilia and flagella associated protein 57)
- CFAP251 (cilia and flagella associated protein 251)
- DNAH2 (dynein axonemal heavy chain 2)
- CFAP61 (cilia and flagella associated protein 61)
- CFAP54 (cilia and flagella associated protein 54)
- SSX1 (SSX family member 1)
- CCDC146 (coiled-coil domain containing 146)
- CFAP58 (cilia and flagella associated protein 58)
- STK33 (serine/threonine kinase 33)
- CFAP44 (cilia and flagella associated protein 44)
- ARMC2 (armadillo repeat containing 2)
- DNHD1 (dynein heavy chain domain 1)
- LRRC23 (leucine rich repeat containing 23)
- DNAH12 (dynein axonemal heavy chain 12)
- TTC29 (tetratricopeptide repeat domain 29)
- CFAP43 (cilia and flagella associated protein 43)
- CFAP206 (cilia and flagella associated protein 206)
- WDR19 (WD repeat domain 19)
- SPEF2 (sperm flagellar and cilia associated 2)
- DRC1 (dynein regulatory complex subunit 1)
- AKAP3 (A-kinase anchoring protein 3)
- DNAH10 (dynein axonemal heavy chain 10)
- QRICH2 (glutamine rich 2)
- DNAH17 (dynein axonemal heavy chain 17)
- DNAH1 (dynein axonemal heavy chain 1)
- CFAP91 (cilia and flagella associated protein 91)
- DNAH8 (dynein axonemal heavy chain 8)
- AK9 (adenylate kinase 9)
- NUP210L (nucleoporin 210 like)
- CFAP47 (cilia and flagella associated protein 47)

Exact source: HP:0032558
